Set: hsa-miR-3683
Species: Homo sapiens
Database: Harmonizome dataset TargetScan Predicted Nonconserved microRNA Targets
Link: http://www.targetscan.org/cgi-bin/targetscan/vert_70/targetscan.cgi?mirg=hsa-miR-3683
Set type: microRNA
Association: target gene-microRNA associations predicted using nonconserved miRNA seed sequences
Measurement: association by computational motif search

Genes (41):
SOCS2, DRAM1, REP15, SWI5, TMEM170A, FAM114A1, LCORL, CD46, STAU2, FLRT2, ARHGAP26, VIPR2, ACTMAP, UBL4A, BRD3, TECRL, DNAJA3, TNR, ITPR1, M6PR, COQ4, ACADL, PGM2, PLB1, BMF,
SLC30A10, RBSN, ABCC12, SBK1, SEPTIN11, HOXD8, ANKH, PTPRC, BAIAP2L1, SHMT1, KRTAP4-6, B3GNT1, SYT12, PRKCE, ARHGAP42, PARD3
